dolichyl-phosphate beta-glucosyltransferase activity
Homo sapiens, Gene Ontology annotations

Catalysis of the reaction: UDP-glucose + dolichyl phosphate = UDP + dolichyl beta-D-glucosyl phosphate.

Identifier: GO:0004581
Parent terms: is a UDP-glucosyltransferase activity
Aspect: molecular function
Evidence codes: IBA biological aspect of ancestor; IEA electronic annotation; IGI genetic interaction; TAS traceable author statement

Genes annotated directly (1):
- ALG5 (ALG5 dolichyl-phosphate beta-glucosyltransferase): enables, IGI with UniProtKB:P40350 PMID:10359825; TAS; IEA; IBA
